Organism: Canis lupus familiaris
Source: Gene Ontology annotations
Aspect: molecular function
Evidence codes: IEA electronic annotation

Genes annotated directly (2):
- ACTN2 (actinin alpha 2): enables, IEA
- TCAP (titin-cap): enables, IEA

GO term: titin Z domain binding
Binding to a titin Z protein domain, which recognizes and binds to the C-terminal calmodulin-like domain of alpha-actinin-2 (Act-EF34), adopts a helical structure, and binds in a groove formed by the two planes between the helix pairs of Act-EF34.
Identifier: GO:0070080
Synonyms: Z repeat domain binding
Parent terms: is a protein domain specific binding
